Organism: Homo sapiens
Source: miEAA, miRTarBase mature

microRNAs (1):
- hsa-miR-335-5p

microRNA set: RSPO3
